Organism: Homo sapiens
Source: LncTarD

Positively regulated targets (1):
- H19 (H19 imprinted maternally expressed transcript): Hepatocellular carcinoma, RNA methylation, cell proliferation(+);cell invasion(+);cell migration(+);angiogenesis(+);tumorigenesis(+);cancer progression(+); PMID 32978516

Negatively regulated targets (1):
- LINC01672 (long independently transcribed non-coding RNA 1672): Esophagus squamous cell carcinoma, DNA methylation, cell migration(-);cell invasion(-);chemoresistance(-);ERK1/5 signaling pathway(-); PMID 29763634

Regulator (lncRNA or gene): NSUN2 (NOP2/Sun RNA methyltransferase 2)
